# protein/peptide modification: increased (amphotericin B)

Organism: Saccharomyces cerevisiae S288C
Source: Saccharomyces Genome Database phenotype annotations

Genes whose perturbation gives this phenotype (1):
- DPM1 (dolichyl-phosphate beta-D-mannosyltransferase): conditional, classical genetics, permissive temperature (23°C), dual phosphorylation of Slt2p is upregulated between 4-6 hr in the mutant but not in wt PMID:20602334

Parent terms: is a protein/peptide modification: increased
